Organism: Homo sapiens
Source: Harmonizome dataset HMDB Metabolites of Enzymes
Set type: metabolite
Association: protein-metabolite associations by manual literature curation
Measurement: association by literature curation

Genes (81):
- PLCXD2 (phosphatidylinositol specific phospholipase C X domain containing 2)
- PIP4P1 (phosphatidylinositol-4,5-bisphosphate 4-phosphatase 1)
- PIGO (phosphatidylinositol glycan anchor biosynthesis class O)
- PIK3C3 (phosphatidylinositol 3-kinase catalytic subunit type 3)
- PITPNA (phosphatidylinositol transfer protein alpha)
- PIGH (phosphatidylinositol glycan anchor biosynthesis class H)
- PIGS (phosphatidylinositol glycan anchor biosynthesis class S)
- PLCH2 (phospholipase C eta 2)
- PTDSS2 (phosphatidylserine synthase 2)
- PLEKHA8 (pleckstrin homology domain containing A8)
- ATP8B1 (ATPase phospholipid transporting 8B1)
- PIK3CG (phosphatidylinositol-4,5-bisphosphate 3-kinase catalytic subunit gamma)
- ATP8A2 (ATPase phospholipid transporting 8A2)
- ATP11C (ATPase phospholipid transporting 11C (ATP11C blood group))
- PLCE1 (phospholipase C epsilon 1)
- PLCD3 (phospholipase C delta 3)
- PLCB3 (phospholipase C beta 3)
- PITPNM2 (phosphatidylinositol transfer protein membrane associated 2)
- PLSCR2 (phospholipid scramblase 2)
- ASAP1 (ArfGAP with SH3 domain, ankyrin repeat and PH domain 1)
- PIP4P2 (phosphatidylinositol-4,5-bisphosphate 4-phosphatase 2)
- PLSCR5 (phospholipid scramblase family member 5)
- CNGA4 (cyclic nucleotide gated channel subunit alpha 4)
- PIGV (phosphatidylinositol glycan anchor biosynthesis class V)
- PIK3CB (phosphatidylinositol-4,5-bisphosphate 3-kinase catalytic subunit beta)
- PIGF (phosphatidylinositol glycan anchor biosynthesis class F)
- PIGW (phosphatidylinositol glycan anchor biosynthesis class W)
- PREX1 (phosphatidylinositol-3,4,5-trisphosphate dependent Rac exchange factor 1)
- PIGG (phosphatidylinositol glycan anchor biosynthesis class G (EMM blood group))
- PLCG1 (phospholipase C gamma 1)
- PIGL (phosphatidylinositol glycan anchor biosynthesis class L)
- PLCZ1 (phospholipase C zeta 1)
- PLTP (phospholipid transfer protein)
- PIGU (phosphatidylinositol glycan anchor biosynthesis class U)
- PLCD4 (phospholipase C delta 4)
- PLSCR4 (phospholipid scramblase 4)
- ATP10A (ATPase phospholipid transporting 10A (putative))
- INPPL1 (inositol polyphosphate phosphatase like 1)
- ATP8A1 (ATPase phospholipid transporting 8A1)
- PTDSS1 (phosphatidylserine synthase 1)
- ATP9A (ATPase phospholipid transporting 9A)
- ATP11A (ATPase phospholipid transporting 11A)
- PIGB (phosphatidylinositol glycan anchor biosynthesis class B)
- PIK3CA (phosphatidylinositol-4,5-bisphosphate 3-kinase catalytic subunit alpha)
- PLCB4 (phospholipase C beta 4)
- PIGZ (phosphatidylinositol glycan anchor biosynthesis class Z (Gwada blood group))
- PLCXD3 (phosphatidylinositol specific phospholipase C X domain containing 3)
- PIGX (phosphatidylinositol glycan anchor biosynthesis class X)
- PLSCR3 (phospholipid scramblase 3)
- PIGT (phosphatidylinositol glycan anchor biosynthesis class T)
- INPP5D (inositol polyphosphate-5-phosphatase D)
- PLCB2 (phospholipase C beta 2)
- ATP8B2 (ATPase phospholipid transporting 8B2)
- ATP10D (ATPase phospholipid transporting 10D (putative))
- ATP8B4 (ATPase phospholipid transporting 8B4 (putative))
- ATP11B (ATPase phospholipid transporting 11B (putative))
- ATP8B3 (ATPase phospholipid transporting 8B3)
- PLCD1 (phospholipase C delta 1)
- PITPNM3 (PITPNM family member 3)
- PIK3CD (phosphatidylinositol-4,5-bisphosphate 3-kinase catalytic subunit delta)
- ATP10B (ATPase phospholipid transporting 10B (putative))
- PLCB1 (phospholipase C beta 1)
- PTEN (phosphatase and tensin homolog)
- CAVIN2 (caveolae associated protein 2)
- PLSCR1 (phospholipid scramblase 1)
- PITPNB (phosphatidylinositol transfer protein beta)
- ACAP1 (ArfGAP with coiled-coil, ankyrin repeat and PH domains 1)
- TPTE2 (transmembrane phosphoinositide 3-phosphatase and tensin homolog 2)
- PIGM (phosphatidylinositol glycan anchor biosynthesis class M)
- PIGY (phosphatidylinositol glycan anchor biosynthesis class Y)
- PIGN (phosphatidylinositol glycan anchor biosynthesis class N)
- PIGQ (phosphatidylinositol glycan anchor biosynthesis class Q)
- PISD (phosphatidylserine decarboxylase)
- PLCG2 (phospholipase C gamma 2)
- PLA1A (phospholipase A1 member A)
- PLCH1 (phospholipase C eta 1)
- PLCXD1 (phosphatidylinositol specific phospholipase C X domain containing 1)
- PITPNC1 (phosphatidylinositol transfer protein cytoplasmic 1)
- PIGA (phosphatidylinositol glycan anchor biosynthesis class A)
- PITPNM1 (phosphatidylinositol transfer protein membrane associated 1)
- PIGC (phosphatidylinositol glycan anchor biosynthesis class C)

Set: PIP3(18:1(9Z)/20:3(5Z,8Z,11Z))
Link: http://www.hmdb.ca/metabolites/HMDB10160
